Organism: Homo sapiens
Source: miEAA, GO Annotations indirect mature

microRNAs (103):
hsa-let-7a-5p, hsa-let-7b-5p, hsa-let-7c-5p, hsa-let-7d-5p, hsa-let-7e-5p, hsa-let-7f-5p, hsa-let-7g-5p, hsa-let-7i-5p, hsa-miR-106b-5p, hsa-miR-1200, hsa-miR-1227-3p, hsa-miR-1247-3p, hsa-miR-1265, hsa-miR-1286, hsa-miR-143-3p, hsa-miR-143-5p, hsa-miR-151a-3p, hsa-miR-155-5p, hsa-miR-192-5p, hsa-miR-21-5p, hsa-miR-218-5p, hsa-miR-219b-5p, hsa-miR-223-5p, hsa-miR-297, hsa-miR-3160-3p,
hsa-miR-335-5p, hsa-miR-3613-3p, hsa-miR-3665, hsa-miR-3671, hsa-miR-371a-5p, hsa-miR-371b-5p, hsa-miR-372-5p, hsa-miR-373-5p, hsa-miR-376c-3p, hsa-miR-377-5p, hsa-miR-378a-5p, hsa-miR-3927-3p, hsa-miR-3944-5p, hsa-miR-4252, hsa-miR-4269, hsa-miR-4282, hsa-miR-4324, hsa-miR-4451, hsa-miR-4458, hsa-miR-4464, hsa-miR-4487, hsa-miR-4500, hsa-miR-455-3p, hsa-miR-4635, hsa-miR-4666a-5p,
hsa-miR-4668-5p, hsa-miR-4709-3p, hsa-miR-4715-3p, hsa-miR-4722-5p, hsa-miR-4748, hsa-miR-4764-5p, hsa-miR-4770, hsa-miR-4777-5p, hsa-miR-5087, hsa-miR-511-3p, hsa-miR-518d-5p, hsa-miR-518e-5p, hsa-miR-518f-5p, hsa-miR-5197-5p, hsa-miR-519a-5p, hsa-miR-519b-5p, hsa-miR-519c-5p, hsa-miR-520c-5p, hsa-miR-520g-5p, hsa-miR-522-5p, hsa-miR-523-5p, hsa-miR-526a-5p, hsa-miR-544b, hsa-miR-548u, hsa-miR-549a-3p,
hsa-miR-558, hsa-miR-5582-5p, hsa-miR-5589-3p, hsa-miR-567, hsa-miR-574-5p, hsa-miR-607, hsa-miR-6086, hsa-miR-6088, hsa-miR-616-5p, hsa-miR-630, hsa-miR-6499-3p, hsa-miR-6510-3p, hsa-miR-6516-5p, hsa-miR-657, hsa-miR-6715b-5p, hsa-miR-6799-5p, hsa-miR-6831-5p, hsa-miR-6841-5p, hsa-miR-6844, hsa-miR-6867-5p, hsa-miR-6872-3p, hsa-miR-7161-5p, hsa-miR-7702, hsa-miR-8068, hsa-miR-8087,
hsa-miR-873-5p, hsa-miR-92a-3p, hsa-miR-98-5p

microRNA set: fatty acid omega-oxidation (GO:0010430)
